# establishment or maintenance of epithelial cell apical/basal polarity (GO:0045197)

Organism: Caenorhabditis elegans
Source: WormEnrichr library GO Biological Process 2018
Set type: genes annotated to a Gene Ontology biological process

Genes (13):
- par-3 (PDZ domain-containing protein;Partitioning defective protein 3)
- lrch-1 (Calponin-homology (CH) domain-containing protein)
- pod-2 (acetyl-CoA carboxylase;biotin carboxylase)
- acs-1 (Medium-chain acyl-CoA ligase ACSF2, mitochondrial)
- lin-26 (Transcription factor lin-26)
- sptl-1 (Serine palmitoyltransferase 1)
- mics-1 (Mitochondrial scaffolding protein 1;PDZ domain-containing protein)
- crb-1 (uncharacterized protein)
- F23C8.13 (PDZ domain-containing protein)
- let-767 (Very-long-chain 3-oxooacyl-coA reductase let-767)
- lin-7 (Protein lin-7 homolog)
- dlg-1 (Disks large homolog 1)
- let-413 (PDZ domain-containing protein;Protein Scribble homolog let-413)
